Organism: Mus musculus
Source: miEAA, GO Annotations indirect mature

microRNAs (9):
mmu-miR-1897-5p, mmu-miR-500-3p, mmu-miR-124-3p, mmu-miR-501-3p, mmu-miR-3093-5p, mmu-miR-204-5p, mmu-miR-343, mmu-miR-342-3p, mmu-miR-211-5p

microRNA set: negative regulation of glucokinase activity (GO:0033132)
